Organism: Homo sapiens
Source: Enrichr library lncHUB lncRNA Co-Expression
Set type: genes whose expression correlates most with the named gene across public RNA-seq samples
Resource: https://amp.pharm.mssm.edu/lnchub/

Genes (100):
- AADAC (arylacetamide deacetylase)
- ADH5 (alcohol dehydrogenase 5 (class III), chi polypeptide)
- ADH6 (alcohol dehydrogenase 6 (class V))
- AHSG (alpha 2-HS glycoprotein)
- ALDH1L1 (aldehyde dehydrogenase 1 family member L1)
- AOX1 (aldehyde oxidase 1)
- APOB (apolipoprotein B)
- AQP9 (aquaporin 9)
- BHMT (betaine--homocysteine S-methyltransferase)
- BHMT2 (betaine--homocysteine S-methyltransferase 2)
- CCL16 (C-C motif chemokine ligand 16)
- CDCA4 (cell division cycle associated 4)
- CISD2 (CDGSH iron sulfur domain 2)
- CLPTM1L (CLPTM1 like)
- CT47A1 (cancer/testis antigen family 47 member A1)
- CT47A10 (cancer/testis antigen family 47 member A10)
- CT47A11 (cancer/testis antigen family 47 member A11)
- CT47A12 (cancer/testis antigen family 47 member A12)
- CT47A2 (cancer/testis antigen family 47 member A2)
- CT47A3 (cancer/testis antigen family 47 member A3)
- CT47A4 (cancer/testis antigen family 47 member A4)
- CT47A5 (cancer/testis antigen family 47 member A5)
- CT47A6 (cancer/testis antigen family 47 member A6)
- CT47A7 (cancer/testis antigen family 47 member A7)
- CT47A8 (cancer/testis antigen family 47 member A8)
- CT47A9 (cancer/testis antigen family 47 member A9)
- CYP4A11 (cytochrome P450 family 4 subfamily A member 11)
- DCAF8L2 (DDB1 and CUL4 associated factor 8 like 2)
- DCXR (dicarbonyl and L-xylulose reductase)
- DDX53 (DEAD-box helicase 53)
- DMGDH (dimethylglycine dehydrogenase)
- DNAAF2 (dynein axonemal assembly factor 2)
- ECHDC3 (enoyl-CoA hydratase domain containing 3)
- EHHADH (enoyl-CoA hydratase and 3-hydroxyacyl CoA dehydrogenase)
- FAM133A (family with sequence similarity 133 member A)
- FAM8A1 (family with sequence similarity 8 member A1)
- FOXR2 (forkhead box R2)
- GALK1 (galactokinase 1)
- GATM (glycine amidinotransferase)
- GLYAT (glycine-N-acyltransferase)
- GPR149 (G protein-coupled receptor 149)
- GRHPR (glyoxylate and hydroxypyruvate reductase)
- HBE1 (hemoglobin subunit epsilon 1)
- HIPK4 (homeodomain interacting protein kinase 4)
- HLF (HLF transcription factor, PAR bZIP family member)
- HSD11B1 (hydroxysteroid 11-beta dehydrogenase 1)
- KHK (ketohexokinase)
- LBX2 (ladybird homeobox 2)
- LRRC8D (leucine rich repeat containing 8 VRAC subunit D)
- MAGEB6 (MAGE family member B6)
- MAGEB6B (MAGE family member B6B)
- MBNL3 (muscleblind like splicing regulator 3)
- MIMS1 (mitochondrial inner membrane structural 1)
- MME (membrane metalloendopeptidase)
- MRPL36 (mitochondrial ribosomal protein L36)
- MSTN (myostatin)
- MTTP (microsomal triglyceride transfer protein)
- NREP (neuronal regeneration related protein)
- NUGGC (nuclear GTPase, germinal center associated)
- OR14A16 (olfactory receptor family 14 subfamily A member 16)
- OR51B2 (olfactory receptor family 51 subfamily B member 2)
- OR51B4 (olfactory receptor family 51 subfamily B member 4)
- OR51B5 (olfactory receptor family 51 subfamily B member 5)
- OR52D1 (olfactory receptor family 52 subfamily D member 1)
- OR8G1 (olfactory receptor family 8 subfamily G member 1)
- PAH (phenylalanine hydroxylase)
- PAIP1 (poly(A) binding protein interacting protein 1)
- PCK2 (phosphoenolpyruvate carboxykinase 2, mitochondrial)
- PECR (peroxisomal trans-2-enoyl-CoA reductase)
- PEPD (peptidase D)
- PFN4 (profilin family member 4)
- PIPOX (pipecolic acid and sarcosine oxidase)
- POU2AF3 (POU class 2 homeobox associating factor 3)
- PPP1R3G (protein phosphatase 1 regulatory subunit 3G)
- PPP4R3C (protein phosphatase 4 regulatory subunit 3C)
- PRODH2 (proline dehydrogenase 2)
- PTHLH (parathyroid hormone like hormone)
- RASL10B (RAS like family 10 member B)
- RUNDC3B (RUN domain containing 3B)
- SLC13A3 (solute carrier family 13 member 3)
- SLC16A1 (solute carrier family 16 member 1)
- SLC16A13 (solute carrier family 16 member 13)
- SLC2A2 (solute carrier family 2 member 2)
- SLC9B1 (solute carrier family 9 member B1)
- STRC (stereocilin)
- SUGCT (succinyl-CoA:glutarate-CoA transferase)
- SUN3 (Sad1 and UNC84 domain containing 3)
- TERB2 (telomere repeat binding bouquet formation protein 2)
- TIMM8A (translocase of inner mitochondrial membrane 8A)
- TP53I3 (tumor protein p53 inducible protein 3)
- TSPO2 (translocator protein 2)
- UGT1A1 (UDP glucuronosyltransferase family 1 member A1)
- UGT1A10 (UDP glucuronosyltransferase family 1 member A10)
- UGT1A3 (UDP glucuronosyltransferase family 1 member A3)
- UGT1A4 (UDP glucuronosyltransferase family 1 member A4)
- UGT1A5 (UDP glucuronosyltransferase family 1 member A5)
- UGT1A6 (UDP glucuronosyltransferase family 1 member A6)
- UGT1A7 (UDP glucuronosyltransferase family 1 member A7)
- UGT1A8 (UDP glucuronosyltransferase family 1 member A8)
- UGT1A9 (UDP glucuronosyltransferase family 1 member A9)

Gene list: LINC02220
